Organism: Schizosaccharomyces pombe
Source: Gene Ontology annotations
Aspect: molecular function
Evidence codes: IBA biological aspect of ancestor; IEA electronic annotation

Genes annotated directly (1):
- SPOM_SPBC8D2.18C: enables, IEA; IBA

GO term: adenosylhomocysteinase activity
Catalysis of the reaction: S-adenosyl-L-homocysteine + H2O = adenosine + L-homocysteine.
Identifier: GO:0004013
Parent terms: is a hydrolase activity, acting on carbon-sulfur bonds
